tubular aggregate myopathy 2
Homo sapiens, Rat Genome Database disease ontology annotations

A myopathy that is characterized by the presence of tubular aggregates in myofibrils and has material basis in heterozygous mutation in the ORAI1 gene on chromosome 12q24.

Identifier: DOID:0080686
Synonyms: TAM2
Parent terms: is a autosomal dominant disease; is a Tubular Aggregate Myopathies
Evidence codes: IAGP association of genotype and phenotype; ISS sequence or structural similarity

Genes annotated directly (1):
- ORAI1 (ORAI calcium release-activated calcium modulator 1): IAGP from ClinVar; IAGP from OMIM; IAGP from ClinVar PMID:23447534; 4 more
